# HES7 (hes family bHLH transcription factor 7)

Organism: Homo sapiens
Source: ChEA3 tissue library, other lower GI
Content: genes co-expressed with the factor in samples of this tissue

Co-expressed genes (300):
RP3-378P9.2, PTMAP1, KRT18P3, ABCD1P2, RP1-102E24.6, FKBP4P6, GAPDHP29, HNRNPA3P5, IGKV1D-42, CAPZA3, RP11-2H8.3, YWHAZP7, KRT18P47, RP11-512M8.5, EIF4EP2, H4C12, AC104076.2, VGLL1, PSMC1P2, RPL29P22, KIF17, POU5F1P5, KRT8P49, RPL12P33, ENPP6,
CAMP, FBXO40, LBHD1, RP11-231P20.2, RPL3P7, LKAAEAR1, GAPDHP65, DPPA2P4, C1orf53, AL360294.1, AC009299.5, RP11-74C1.2, RP11-159H20.3, PRR5-ARHGAP8, AC009302.2, STAC, DRD2, RP11-546M4.1, LCN12, PCED1B, RPL21P39, EIF4A1P2, RP11-706O15.8, CST2, SPDYE3,
PMS2P10, OR7C1, HMGB1P16, AC138645.2, IL19, RP5-994D16.12, ENDOG, OOEP, RP1-140J1.4, RP11-561C5.4, APOBEC4, CFAP58, INHA, TMSB4XP2, SLC7A4, APOBEC3A, DTNB, SCGB1D2, RPS19P3, RP11-729L2.2, FOLR1, CXCL17, NFKBIE, RP11-218F4.2, RP11-685B14.1,
PIR, EFHB, RP11-671E7.1, TM4SF19, CFAP74, ZDHHC11, RNF17, RPS3AP41, RSPH9, ANO7L1, KRT42P, ACSM1, RP11-144L1.8, FXYD4, ZBTB7C, CST1, CFAP119, AC245100.1, NPIPA8, AC018892.9, CFAP77, SPIN2A, DRC7, LRRC26, ODAD4,
SLC25A48, FNDC10, DNAJB13, CTD-2132N18.3, SLC22A9, NICOL1, PRR7, DIRAS2, ZNF528, TMEM191C, RP11-464D20.2, TM7SF2, AC145141.1, RPL23AP57, KRT8P42, MTND1P32, H1-12P, PPP1R35, RPS4XP6, WFDC2, RHBG, MTCO3P13, BAIAP2, RP11-362F19.2, RP11-793H13.10,
KRT8P1, ANK1, BCRP3, TRIM60, INSL3, DYNC1I1, ABCC11, HOXB7, RP11-190A12.7, OR7E14P, CCDC81, EEF1DP2, ZNF80, ANKRD54, JHY, AC136289.1, CROCC2, MTND4LP5, PMCHL2, MPP4, SERPINA4, AL358852.1, TNNC1, DNAI1, FAM187A,
HOXA10-HOXA9, RASGRF1, PCDHA5, MT1X, RAG2, FHAD1, RP5-1132H15.3, LARGE2, TASP1, CCDC175, LRRC74BNL, KCTD14, DYDC1, FANCC, RP11-486O13.3, SPHAR, ALDH3B2, CFAP46, KLHDC7A, CREB3L1, RP11-473P24.2, MSX1, RP11-152F13.13, AC005281.1, DUOXA1,
MTND4P35, TNNI3, VENTXP4, GNAS, TRAPPC2B, CDH18, PDF, KIF27, DLX5, RIBC2, ODAD1, AMD1P1, LGI1, OCIAD2, GFRAL, NPIPB15, HOXB5, ANKUB1, RP11-302B13.5, ZNF296, SNTN, SAMD10, UBE2D4, ZNF579, ZNF787,
TEKT2, RP3-407E4.4, DIS3L2, CNFN, LRMDA, CYP4F8, RPP38, DCST1, CDC14B, RBM38, DNAI2, NSDHL, Z97634.3, SYCE2, MROH1, CST4, FER1L4, ZNF969P, ADAMTS8, CAPSL, MTND1P10, CTC-559E9.12, CFAP276, LDLRAD1, KAZALD1,
TMSB10, ABCB9, P2RY11, FAM120B, GCNA, DNAI3, CFAP45, RPL29P14, RP11-244J10.1, TNK1, HEY2, RP4-725G10.3, TIMCC, TMEM191A, AC013262.1, TBP, LMNTD1, SMIM22, SLX1B, EVA1A, HYAL4, TNFRSF17, RP11-145E5.5, ATAD3B, DENND6B,
ARSF, COX6B2, CFAP100, HMGN3, TBPL2, ANKRD66, RP11-791G16.4, EFNA3, PRR34, BEST1, CBR3, TUBA4B, TSTD1, FANCD2P2, WDR62, CITED4, CFAP107, AC093642.5, FUT2BP, CFAP221, CFAP144, DNAH10, TEDC1, ZMYND10, ACKR2,
RHPN1, GRIN3B, SPEF1, KRT8P33, NAPSB, MIEN1, DCXR, RP11-1134I14.2, TLCD1, ISG20, GBA1LP, LRRC46, GLRX2, MMAB, FRG1JP, EFCAB11, ACP6, RBMX2P5, TUBB4B, GMPPB, NEIL1, DRC12, AC012493.1, RP11-157D18.2, RP13-824C8.2
